# PMC6437095 F3

Organism: Homo sapiens
Source: Enrichr library PFOCR Pathways 2023
Set type: genes read from a pathway figure of a published paper
Resource: https://pfocr.wikipathways.org/

Genes (10):
FOXO1, PDK1, FSHR, LHCGR, AKT3, KRAS, GRB2, MTOR, AKT1, BDNF

Study: PMC6437095
